phosphoribosylaminoimidazole carboxylase activity
Sus scrofa, Gene Ontology annotations

Catalysis of the reaction: 5-amino-1-(5-phospho-D-ribosyl)imidazole-4-carboxylate + 2 H+ = 5-amino-1-(5-phospho-D-ribosyl)imidazole + CO2.

Identifier: GO:0004638
Parent terms: is a carboxy-lyase activity
Aspect: molecular function
Evidence codes: IEA electronic annotation

Genes annotated directly (1):
- PAICS (phosphoribosylaminoimidazole carboxylase and phosphoribosylaminoimidazolesuccinocarboxamide synthase): enables, IEA
